# RP11-480D4.3

Organism: Homo sapiens
Source: miEAA, NPInter mature

microRNAs (1):
hsa-miR-106a-3p
